Organism: Ambystoma mexicanum
Source: singleCellBase
Tissue: Limb

Markers, PMID 30262634 (2):
- APOE (apolipoprotein E)
- LYZ (lysozyme)

Cell type: Cluster 5, Limb
Papers: Single-cell analysis uncovers convergence of cell identities during axolotl limb regeneration
